# co-expression cell-lines AmotL2

Organism: Homo sapiens
Source: Enrichr library Enrichr Users Contributed Lists 2020
Set type: gene lists contributed by users
Resource: https://maayanlab.cloud/Enrichr

Genes (86):
ACTN1, ADAM9, AMOTL2, ANXA1, ANXA2, ANXA2P2, ANXA3, ARF4, AXL, BAG3, BCAR3, BCL9L, CAPN2, CAST, CAV1, CAV2, CD151, CLIP1, CRIM1, CTNNA1, DAG1, DUSP14, EPAS1, EPHA2, FCHO2,
FHL2, FLNB, FOSL2, FSTL3, GLIS2, HEG1, ITGA3, KIAA1191, LAMA5, LAMB2, LAPTM4A, LATS2, MYL6, NNMT, OPTN, PAWR, PHLDB2, PLK2, PLS3, PPIC, PPP1R13L, PPP2R3A, PRKAG2, PRKCI, PTPN14,
PTPRF, PXN, RAB11FIP5, RAI14, RASAL2, RBM7, RHOC, RIN2, RND3, RRAS, RTN4, RYK, S100A10, S100A11, SDC4, SLC25A24, SNX24, TBC1D2, TEAD1, TJP1, TMEM14B, TMEM14C, TMEM14DP, TMEM14EP, TNFAIP1,
TNFRSF12A, TPD52L2, TPM1, TRIP10, TUBB6, TUFT1, TWSG1, VCL, WWC2, YAP1, ZBTB4
